Kinase: NEK2 (NIMA related kinase 2)
Organism: Homo sapiens
Source: KEA3, PhosD.All library
Content: substrates predicted by PhosD

Predicted substrates (552):
UBL4A, PSMA4, RAG1, H1-1, PRKCD, CBLC, FYN, IRS4, PLK1, IRS1, RIN3, GRK5, ASAP1, MARK3, ATP5F1B, BUB1B, AFAP1, RAF1, EFS, PHC1, KIT, HOXA7, SNRNP70, EIF3M, TRA2A,
CCNF, IBTK, DIDO1, BIRC2, MAPK14, SMARCA4, TTC3, RNGTT, COP1, CASS4, HNRNPM, CDK14, INPPL1, EGFR, SMARCA2, GAB1, ANKRD28, CUL1, OSBPL1A, CUL5, AURKB, ECT2, TES, DNMT1, PLD2,
GSK3A, RPS28, PRKCB, ITCH, MAP3K2, SGK1, MARK2, MAPK1, PRKCZ, DTX1, RPS6KC1, BMI1, RBM39, DAB1, U2AF1, RNF2, CTTN, SHANK1, SMURF2, ZFYVE9, KDR, VAV3, PSMC2, ETS2, RPH3A,
HIPK3, INSR, PTPN14, RPA1, HDAC6, LYN, MARK1, EDRF1, NUP50, EIF2AK2, CHD4, NFKBIB, NEDD9, BCR, STAT3, LMTK1, KANK1, PTPN6, U2AF2, TRRAP, MEX3C, ZRSR2, CRKL, SYK, PLCG1,
MEIS1, RPA2, ELMO2, GRB7, TNS1, SERBP1, AIP, EIF3G, ATM, PRKN, SH3GLB1, CREBBP, MAP3K11, PRICKLE3, CAMK2B, CBL, H1-2, DYRK1A, ELAVL1, RIMS1, AURKA, CDK10, RUVBL1, ABL1, LATS1,
SH3RF2, VAV1, CDK6, PSMA1, CLK1, WEE1, TARDBP, STK11, PPP2CA, MAP3K5, CDC27, MCM7, CLTC, SRPK3, RNF168, PAX7, RIPK3, CYTH1, MOS, YWHAE, MNAT1, CDK3, UBD, CBLB, CDK12,
MAP4K5, WAS, PSMC3, MAPK3, CFTR, FGD6, PSMC6, TRIM33, SRPK2, PRKCE, CDK7, SRSF9, PIAS3, MARK4, RNF185, SOS2, CDK2, IRAK1, MAP3K7, PDPK1, PIK3CD, GRK2, PIK3C2B, ERBB3, PSMC5,
PIAS4, BRD7, MEX3B, NEK1, MST1R, DHX15, RET, RNPS1, YWHAH, CUL3, CDK4, NUAK1, NFKB1, TRIM21, CSNK1A1, PSMC1, NEBL, FGR, PPP1R13L, CDC6, COPE, RUVBL2, NEK11, PSMC4, TRIB3,
ITSN2, FKBP4, VRK2, TRIP10, NXF1, CHD3, KMT2B, NCKIPSD, MYBL2, PML, SPEN, UBASH3A, SPI1, PPID, PRKACA, PLCB1, BCAR1, ABCC1, CHEK1, BMX, STAT5A, BSPRY, RPH3AL, TERF2IP, CAMKK1,
SUMO2, HSF1, FKBP8, STUB1, PRMT2, TGFBR1, MAP3K4, SORBS3, TNK2, PHF14, DNM2, SRSF1, EPB41, DOCK4, RNF20, NCF4, MYO16, PAX5, GAB2, WASL, PTK2B, SUMO3, MAP3K12, PRKCI, NTRK2,
CUL2, CHD7, DOK4, TRAF3, CDC5L, HNRNPH1, SRSF2, TP53BP2, ASAP2, NEDD4L, YWHAQ, JAK2, RNF141, RPA3, MAP3K13, LPXN, FGFR1, CDK5, CDKN2A, IKBKE, PRKCA, EP300, ARHGAP32, MAP4K1, MAP3K14,
SFN, SREK1, FOXO3, WWP2, KDM1A, CUL4A, POU1F1, MAPK8IP2, USP14, PIK3R2, ABT1, CDK9, CSNK1G2, COPS2, VASP, SPTBN4, WNK1, EPHA3, IRF1, SRSF5, RAD23B, TERF1, MAPK9, HNRNPR, PSMC3IP,
PTK2, SNCAIP, PPFIBP2, MAP2K1, PPP1CC, SGO1, RPS6KA2, PPP2CB, NFKB2, YBX1, NRBP1, YWHAG, H1-10, PSMA7, TP73, MAPK7, ARHGEF2, NKX2-1, ALYREF, YBX3, TCF25, EPHB2, H1-5, EPHB3, MET,
NUMB, TRIM37, CUL4B, XIAP, BMPR2, PSMA5, PIK3CA, SAFB2, PIK3R3, MAP3K20, ARAF, PSMD12, BCAR3, GSK3B, PPP3CA, POT1, GRB2, TRIM28, SOS1, LCK, RASGRP3, PDGFRA, RYK, BIN1, CENPB,
HNRNPA1, BUB1, RNF181, LIG3, PIAS1, TIAM1, STAT1, PDGFRB, PPP1CB, ING1, HGS, AKT1, PTPN4, RBBP6, FUS, BRCA1, SFPQ, GIT1, HNRNPA0, SOCS1, RNF11, RBX1, TP63, CDK16, YWHAZ,
IRS2, SHANK2, NEDD8, MAP3K3, UBASH3B, BRAF, TOPORS, SUMO1, GATA3, TRIM32, PEAK1, ZEB2, STAT5B, PRP4K, RIPK2, NCK1, GIT2, POU2F1, SHC1, HNRNPD, MID1, MAP4K4, KAT2B, SAMSN1, MAP3K8,
MTA2, ARHGEF11, TAF3, ITSN1, PACSIN3, USP49, SAFB, PPP5C, RGS7, ELF4, FKBP5, ZDHHC17, SCAF11, ZHX1, TRIM39, PXN, MAPK8, TRAF6, ERBB2, CSNK2A1, RNF19B, IKBKB, MDM4, UBQLN2, STAM,
RCHY1, SHANK3, PSMD10, MAPK4, SRSF10, PSMA2, SBK1, PTPN11, NTRK1, EIF2S1, TRIM5, NONO, ERG, LMO4, SRSF11, MAP2K4, HLCS, STAT6, CRK, PRKCQ, SHB, PIK3CB, LRRK2, TRAF2, GPS1,
DYRK2, CASKIN1, SRC, SRPK1, HABP4, NUCLEOLIN, ZAP70, RNF8, ASAP3, TRIM8, PPP1R13B, RCOR1, MEX3D, ABL2, CAMK2D, TRAF5, CHUK, MTA1, EIF3E, MAPK8IP1, DAB2, IGF1R, RPS6KA1, ETS1, EIF3A,
NPM1, ABI1, ALK, EZH2, LMTK2, EPB41L2, STK38, INPP5D, PPP1CA, TTC27, RAD23A, ORC1, TRAF4, EIF5A, ENAH, CPSF6, SH2D4A, ATR, SIX3, PRKD2, XRCC6, SMG6, PSMD6, JAK1, SRSF4,
MAP3K1, PRKDC, TRIP6, LASP1, NPM3, FRS2, KLC3, MTOR, NCOR1, LIG4, PIK3R1, PTBP1, NEK2, MICAL1, SMURF1, TRIM41, PPIL4, SH3KBP1, KMT2E, DOCK3, AIRE, TRIM29, ISG15, RIMS2, HNRNPU,
CDK1, DYRK4, AKAP17A, FOXP1, DYNC1H1, LATS2, BRD4, PPP1R16A, DOCK1, GTF2E1, FLT1, CSNK1E, TRIM24, EIF2AK4, DNMT3B, PSMA3, ERBB4, NOTCH1, VAV2, VCP, YWHAB, AKT3, EPB41L3, BARD1, SUMO4,
PA2G4, TLX2
